Gene list: Acetylcholine synthesis
Species: Homo sapiens
Database: Harmonizome dataset WikiPathways Pathways 2024
Link: https://www.wikipathways.org/pathways/WP528.html
Set type: pathway
Association: protein-pathway associations from curated pathways
Measurement: association by literature curation

Genes (7):
- ACHE (acetylcholinesterase (Yt blood group))
- CHAT (choline O-acetyltransferase)
- CHKA (choline kinase alpha)
- PCYT1A (phosphate cytidylyltransferase 1A, choline)
- PDHA1 (pyruvate dehydrogenase E1 subunit alpha 1)
- PDHA2 (pyruvate dehydrogenase E1 subunit alpha 2)
- PEMT (phosphatidylethanolamine N-methyltransferase)
